Relations of Homo sapiens CD320 in MSigDB transcription factor motif sets, through Pathway Commons

CD320 has its expression controlled by AHR; NRF1.